# polycystic kidney disease 3

Organism: Mus musculus
Source: Alliance of Genome Resources disease annotations
Evidence codes: IEA electronic annotation

A autosomal dominant polycystic kidney disease that has material basis in autosomal dominant inheritance of mutation in the GANAB gene on chromosome 11q12.3.

Associated genes (1):
- Ganab (alpha glucosidase 2 alpha neutral subunit): implicated via orthology, IEA based on GANAB (Hsa)

Identifier: DOID:0110860
Synonyms: adult polycystic kidney disease, type 3; adult polycystic kidney disease, type III; APKD3; PKD3; polycystic kidney disease 3 with or without polycystic liver disease
Parent terms: is a autosomal dominant polycystic kidney disease
